Gene list: RNF144B
Species: Homo sapiens
Database: Harmonizome dataset Pathway Commons Protein-Protein Interactions
Description: ring finger protein 144B.  (NCBI Entrez Gene Database, 255488)
Link: http://www.ncbi.nlm.nih.gov/gene/255488
Set type: interacting protein
Association: protein-protein associations from low-throughput or high-throughput protein-protein interaction data
Measurement: association by data aggregation

Genes (17):
BAX, CDKN1A, CYCS, ELAVL1, PAN2, PRKDC, TOMM20, TP73, UBC, UBE2I, UBE2L3, UBE2L6, UBE2T, UBE2U, UBE2Z, USP15, USP2
